# Toe clinodactyly

Organism: Homo sapiens
Source: Human Phenotype Ontology gene annotations

Bending or curvature of a toe in the tibial direction (i.e., towards the big toe).

Genes with this phenotype in their diseases (15):
- TSHZ3 (teashirt zinc finger homeobox 3): 19q13.11 microdeletion syndrome (ORPHA:217346, frequent)
- SATB2 (SATB homeobox 2): 2q32q33 deletion syndrome (ORPHA:251019, occasional)
- XYLT1 (xylosyltransferase 1): Desbuquois dysplasia 2 (OMIM:615777, 1/7)
- TAF4 (TATA-box binding protein associated factor 4): intellectual developmental disorder, autosomal dominant 73 (OMIM:620450, 2/2)
- SALL1 (spalt like transcription factor 1): Townes-Brocks syndrome (ORPHA:857, frequent)
- EZH2 (enhancer of zeste 2 polycomb repressive complex 2 subunit): Weaver syndrome (OMIM:277590, 2/3)
- XPO1 (exportin 1): 2p15p16.1 microdeletion syndrome (ORPHA:261349, occasional)
- RSPRY1 (ring finger and SPRY domain containing 1): Progressive spondyloepimetaphyseal dysplasia-short stature-short fourth metatarsals-intellectual disability syndrome (ORPHA:457395, occasional)
- DACT1 (dishevelled binding antagonist of beta catenin 1): Townes-Brocks syndrome (ORPHA:857, frequent)
- FLI1 (Fli-1 proto-oncogene, ETS transcription factor): Jacobsen syndrome (ORPHA:2308, frequent)
- FLNA (filamin A): terminal osseous dysplasia-pigmentary defects syndrome (OMIM:300244)
- REL (REL proto-oncogene, NF-kB subunit): 2p15p16.1 microdeletion syndrome (ORPHA:261349, occasional)
- ATP2B1 (ATPase plasma membrane Ca2+ transporting 1): intellectual developmental disorder, autosomal dominant 66 (OMIM:619910, 1/12)
- RFX7 (regulatory factor X7): intellectual developmental disorder, autosomal dominant 71, with behavioral abnormalities (OMIM:620330, 1/14)
- BCL11A (BCL11 transcription factor A): 2p15p16.1 microdeletion syndrome (ORPHA:261349, occasional)

Further genes annotated to more specific terms (20):
- ALG3 (ALG3 alpha-1,3- mannosyltransferase)
- CKAP2L (cytoskeleton associated protein 2L)
- COG8 (component of oligomeric golgi complex 8)
- DLEC1 (DLEC1 cilia and flagella associated protein)
- ERBB2 (erb-b2 receptor tyrosine kinase 2)
- FAAP100 (FA core complex associated protein 100)
- FAM177A1 (family with sequence similarity 177 member A1)
- FRA10AC1 (FRA10A associated CGG repeat 1)
- HEPHL1 (hephaestin like 1)
- HNRNPR (heterogeneous nuclear ribonucleoprotein R)
- KCNJ2 (potassium inwardly rectifying channel subfamily J member 2)
- KCNJ5 (potassium inwardly rectifying channel subfamily J member 5)
- NOG (noggin)
- PIGH (phosphatidylinositol glycan anchor biosynthesis class H)
- RAB3GAP2 (RAB3 GTPase activating non-catalytic protein subunit 2)
- RNF6 (ring finger protein 6)
- RPL17 (ribosomal protein L17)
- TGFBR2 (transforming growth factor beta receptor 2)
- WWOX (WW domain containing oxidoreductase)
- ZRSR2 (zinc finger CCCH-type, RNA binding motif and serine/arginine rich 2)

Identifier: HP:0001863
Synonyms: Clinodactyly of feet
Parent terms: is a Clinodactyly; is a Deviation of toes
Child terms with annotated genes: Clinodactyly of the 5th toe (17); Clinodactyly of the 2nd toe (2); Clinodactyly of the 3rd toe (2); Clinodactyly of the 4th toe (6)
